Organism: Arabidopsis thaliana
Source: Gene Ontology annotations
Aspect: biological process
Evidence codes: IBA biological aspect of ancestor; IEA electronic annotation; IMP mutant phenotype

Genes annotated directly (4):
- IPK2BETA (inositol polyphosphate kinase 2 beta): involved in, IEA; IBA
- AT5G15070 (Phosphoglycerate mutase-like family protein): acts upstream of or within, IMP PMID:25231822 | involved in, IMP PMID:25231822; IBA; IEA
- AT3G01310 (Phosphoglycerate mutase-like family protein): acts upstream of or within, IMP PMID:25231822 | involved in, IMP PMID:25231822; IBA; IEA
- IPK2a (inositol polyphosphate kinase 2 alpha): involved in, IEA; IBA

Genes annotated directly: involved in, IBA (4):
AT1G58643, AT1G58936, AT1G59312, IPK1

Further genes annotated to more specific terms (6):
AT5G60760, Mik, MIPS1, ITPK4, ITPK1, MIPS2

GO term: inositol phosphate biosynthetic process
The chemical reactions and pathways resulting in the formation of an inositol phosphate, 1,2,3,4,5,6-cyclohexanehexol, with one or more phosphate groups attached.
Identifier: GO:0032958
Synonyms: inositol phosphate anabolism; inositol phosphate biosynthesis; inositol phosphate formation; inositol phosphate synthesis
Parent terms: is a inositol phosphate metabolic process; is a polyol biosynthetic process; is a organophosphate biosynthetic process
Child terms with annotated genes: myo-inositol hexakisphosphate biosynthetic process (8)
